Transcription factor: ZBTB39 (zinc finger and BTB domain containing 39)
Species: Homo sapiens
Database: ChEA3 tissue library, lung
Content: genes co-expressed with the factor in samples of this tissue

Co-expressed genes (300):
NONO, BAZ1B, RFX7, SMC1A, DHX9, FUBP1, CAPRIN1, WDCP, CBX1, SMARCD1, RBM12, ZMYM3, PPP1CC, MEX3A, CKAP5, JADE3, FAM168B, CS, CHD8, SMG8, MTA2, HNRNPA1, RTL6, SMARCC1, TOPBP1,
MED14, RPL6, PATL1, CBX5, HCFC1, LARP1, NUP153, URB2, ASB7, CCNJ, SLC38A1, ZNF146, GCN1, IPO5, CNOT1, EIF4B, IPO9, CBX2, RRP1B, KDM1A, ELP1, EIF3A, BCL9, NUCLEOLIN, RBM10,
KHDRBS1, GANAB, DCAF7, FAM169A, RCC2, LMNB1, XPO5, UBFD1, ANP32A, PRPF8, MAML1, SF3B3, SERBP1, ADNP2, MEX3C, GSK3B, SPINDOC, CDC25A, ARHGAP35, HNRNPUL1, KLHL23, CHD4, ZKSCAN2, HNRNPL, YWHAG,
NEMP1, EPRS1, PTPN11, TUBB, XPO7, SSRP1, PARP1, ZBTB5, SELENOI, PATZ1, HUWE1, SMG7, SYNCRIP, PIGCP1, GTF3C4, SNRNP200, RGP1, BUB1B, AP2B1, CAMSAP1, TMEM201, EEF1G, TPR, ATXN2L, OCRL,
KIF11, PHKA1, TMPO, UBA2, SMC2, CCAR2, ZBED4, ILF3, ARHGAP11A, ZFP91, ZBTB6, TOP2B, ICE1, ATP5F1B, BCOR, ANAPC1, TCF20, SRSF1, NUP188, FOXK2, POLR2B, SEPHS1, UBQLN4, SP1, RPL4,
PIP4K2B, STK35, MTX3, HTATSF1, POM121, SIN3A, ZNF609, ANKRD52, MTOR, UBTF, HIC2, SLC7A1, ZNF318, DTL, COPG2, NUP50, XPO1, ZKSCAN8, NUP205, UBA1, NSD1, RFWD3, TCF3, TOMM70, SUPT16H,
NSD2, SMC3, IPO7, MACROH2A2, FAM168A, NDC1, NUP133, ESPL1, INTS2, TGFBRAP1, NUP160, KDM5C, ZBTB12, TET1, GXYLT1, ASPNAT, DDX23, PHF8, NUP210, SHMT2, PPP5C, HS2ST1, SMC4, ZNF286A, PRDM10,
POM121C, ZNF300, HDAC2, WDR82, ZNF142, PRRC2A, DHX40, TET3, ZNF510, ALDH18A1, ATXN7L3B, RACGAP1, CENPF, XRCC5, RBM27, BLTP2, NCOA6, RAD21, FGD1, UBAP2L, PRC1, PRRC2B, FAM199X, APEX1, TIMELESS,
XPOT, ZFP69B, ZNF507, CNOT3, PAICS, PHC1P1, UCK2, PPM1G, DARS2, FANCI, USP22, PLEKHA8, HIRA, PLK4, TOMM20, TICRR, RPRD1A, HNRNPA3, MAGEF1, QSER1, KIF15, TEAD1, RUMY3, RBM15B, RPS7,
TP53BP1, TSSK5P, GTF3C1, ZCCHC3, ATRN, EIF2S3, DHX33, GTF2I, SMPD4, VIRMA, MSH6, NKRF, MCM4, PPM1H, SLC2A3P1, HNRNPR, ANKRD17, MED1, LIN9, ZNF384, AC011290.5, MKI67, HNRNPA0, FBXO41, CDK8,
PTBP1, AMER1, KIAA1549, CDK6, PRDM4, SPAG5, DHX15, CAD, CCT3, SASS6, LIG3, ZNF768, AHCTF1, SCML2, PRR14L, ZBTB33, METTL13, HEATR1, ENTR1, TFDP1, ADGRA3, DNA2, ZNF664, FAM20B, AC021106.1,
RP11-381E24.1, ANKRD13B, BRPF1, FAM186B, FEN1, MAPK6, IARS2, ANKIB1, KPNB1, KDM5B, EIF4H, NIPSNAP1, IARS1, MIB1, ATXN7L3, FXR1, KIF4A, PROSER1, DBNDD1, MEN1, OLA1, SET, STRN, VEZF1, SLC25A3
